Gene list: meningitis
Species: Homo sapiens
Database: Harmonizome dataset GWASdb SNP-Phenotype Associations
Description: Meningitis is a nervous system infectious disease characterized as an inflammation of the pia-arachnoid meninges. It can be caused by growth of bacteria, fungi, or parasites within the subarachnoid space or by the growth of bacteria or viruses within the meningeal or ependymal cells. Meningitis is a diffuse infection caused by a variety of different agents. (Human Disease Ontology, DOID_9471)
Link: http://jjwanglab.org/gwasdb/gwasdb2/gwasdb2/go_trait/HP:0001287
Set type: phenotype
Association: gene-phenotype associations by manual GWAS curation
Measurement: genetic association by data aggregation from genome-wide association and other genetic association studies

Genes (39):
ADAM32, MYO16, CFHR3, ZMIZ1, TMPRSS15, PRDM11, GRM5, CNTNAP5, ALCAM, NUP62, OLA1, CES1, FBXO15, TIMM21, CCDC81, CACNB1, IFNGR1, ADAM23, KLF12, SNRNP48, ANKRD62P1-PARP4P3, ABCA4, POPDC1, RIMS1, TACC2,
ANK1, LOC440040, CHN2, C22orf31, CFH, NDUFB9, CEP152, MGST3, DOCK8, TOX2, PRKCA, CAMK1G, SNTG1, CORO7
